# methionine metabolic process (GO:0006555)

Organism: Caenorhabditis elegans
Source: WormEnrichr library GO Biological Process GeneRIF Predicted zscore
Set type: genes predicted for the term from their co-expression with genes already linked to it

Genes (200):
ace-2, acl-7, acs-5, acy-3, adt-2, akap-1, ampd-1, asb-2, B0303.11, bar-1, C04E12.4, C18B2.5, C34F6.10, C44H9.5, camt-1, catp-7, ccch-1, ceh-18, cpna-1, cpz-2, ctsa-2, ctsa-3.1, daf-12, dapk-1, dct-6,
deb-1, dec-7, dlk-1, dnbp-1, dpf-1, dpyd-1, drh-2, egl-15, egl-19, egl-44, egl-8, eps-8, ets-4, F07A11.4, F09B12.3, F22E12.1, F23B12.4, F28C1.3, F32B5.6, F35B12.9, F41C3.2, F46G10.2, F47G3.1, F49E2.2, F55H12.3,
fard-1, fbl-1, fozi-1, fshr-1, gcy-28, gei-1, gfrl-1, glt-1, gon-1, gon-2, got-1.2, gtl-1, gyg-1, H43E16.1, haf-4, haf-9, hda-4, hif-1, hir-1, hlh-11, hpo-34, ifb-1, ifb-2, ifbp-1, ifc-1,
ifc-2, ifd-1, ifo-1, ifp-1, itr-1, itx-1, jph-1, K02C4.5, K02F3.2, K03A11.5, K09A9.6, K11D9.3, kcc-2, ketn-1, kin-1, kin-2, kin-29, klf-1, klp-4, kvs-5, lec-3, let-756, let-805, lfe-2, lim-9,
mans-2, maph-1.1, math-26, mca-2, mca-3, mct-3, mct-4, mef-2, mfsc-1, mlk-1, mlt-7, mrp-1, mth-1, myrf-1, ncr-1, ncx-1, ncx-2, nep-17, nep-2, nep-22, nhl-1, nhr-14, nhr-45, nhr-5, nhr-85,
nhr-97, nkb-1, nkb-3, nrfl-1, oac-46, pan-1, par-1, pat-12, pat-2, pcp-1, pcp-3, pde-4, pde-6, pept-1, pes-7, pgp-10, pitp-1, plc-1, plc-2, ptr-14, ptr-8, R07E3.1, R09H10.5, rig-6, rskn-2,
saeg-1, scav-1, slc-5A12, sma-10, sma-9, smp-2, snf-3, srap-1, srlf-32, T12D8.9, T13H5.1, T19D12.1, T21B6.3, T21C9.6, T23E7.2, T23F2.2, tax-6, tep-1, tmem-24, tpa-1, tps-1, trak-1, twk-8, tyr-6, unc-105,
unc-13, unc-22, unc-49, unc-68, unc-82, unc-83, unk-1, vab-19, vha-11, vha-15, vha-20, vha-5, vha-6, wdr-62, xdh-1, Y102A11A.3, Y15E3A.4, Y16B4A.2, Y32F6A.4, Y47G6A.5, Y54F10AM.8, Y70G10A.3, ZC190.4, ZK121.2, ZK470.2
